Organism: Homo sapiens
Source: Enrichr library PheWeb 2019
Set type: genes mapped to variants associated with a trait
Resource: http://pheweb.sph.umich.edu/

Genes (22):
ABCA3, ATP8A2, BIRC7, CDH10, CDV3, DTWD2, FAM174A, FGF1, HCN2, MAGI3, MBL2, NKAIN4, PHTF1, PTPN22, PTPRD, RGMB, RP11-307N16.6, RSBN1, SLC66A2, SPATA13, WWOX, YTHDF1

Gene list: Epilepsy
